Organism: Homo sapiens
Source: Enrichr library PFOCR Pathways 2023
Set type: genes read from a pathway figure of a published paper
Resource: https://pfocr.wikipathways.org/

Genes (14):
- AREG (amphiregulin)
- BIRC5 (baculoviral IAP repeat containing 5)
- CCN1 (cellular communication network factor 1)
- CCN2 (cellular communication network factor 2)
- CXCL5 (C-X-C motif chemokine ligand 5)
- EGFR (epidermal growth factor receptor)
- IRS1 (insulin receptor substrate 1)
- IRS2 (insulin receptor substrate 2)
- KRAS (KRas proto-oncogene, GTPase)
- LATS1 (large tumor suppressor kinase 1)
- LATS2 (large tumor suppressor kinase 2)
- MST1 (macrophage stimulating 1)
- RICTOR (RPTOR independent companion of MTOR complex 2)
- TAFAZZIN (tafazzin, phospholipid-lysophospholipid transacylase)

Gene set: PMC6478619 F1
Study: PMC6478619
